Gene list: lapatinib
Species: Homo sapiens
Database: Harmonizome dataset GeneRIF Biological Term Annotations
Set type: biological term
Association: gene-biological term associations from literature-supported statements describing functions of genes
Measurement: association by literature curation

Genes (22):
MET ERBB4 MDM2 PIK3CA EGFR TGFA HUWE1 NCK1 CCND1 FOXM1 ESR1 CYP3A5 ERBB2 SRC NRG1 MST1R CXCR4 ABCB1 ERBB3 KRAS ABCG2 TP53
